microRNA set: ANXA8
Species: Homo sapiens
Database: miEAA, miRTarBase mature

microRNAs (3):
- hsa-miR-26b-5p
- hsa-miR-124-3p
- hsa-let-7b-5p
